Set: PMC3412851-pone.0042377.s004.xls-down-Associated Gene Name
Species: Homo sapiens
Database: Enrichr library Rummagene signatures
Study: PMC3412851
Set type: gene sets mined from supplementary tables of open-access papers
Resource: https://rummagene.com/

Labelled down (1500):
A1BG A1CF AAK1 ABCA1 ABCA3 ABCB5 ABCB8 ABCC5 ABCD1 ABHD14A ABHD14B ABHD16A ABHD17B ABI2 ABO ACMSD ACOT1 ACOT2 ACP1 ACSF3 ACSM5 ACSS1 ACTC1 ACTG1 ADAM19
ADAMTS15 ADAMTS16 ADAMTS19 ADAMTS9 ADAMTSL1 ADARB2 ADCY10 ADCY5 ADGB ADGRG6 ADGRL3 ADGRV1 ADORA1 ADORA2A ADPGK ADRM1 AFF1 AFG1L AGAP1 AGBL4 AHI1 AIFM1 AIG1 AK4 AK4P3
AK9 AKAP11 AKAP13 AKR1C1 AKR1C2 AKR1C3 AKR1C4 AKT2 ALB ALDH1A3 ALDH7A1 ALG1 ALG13 ALG1L2 ALG2 ALG3 ALKAL2 ALOX12B ALPL AMMECR1L ANKHD1 ANKHD1-EIF4EBP3 ANKRA2 ANKRD13C ANKRD13D
ANKRD34A ANKRD35 ANXA8 ANXA8L1 AP3B2 API5 APOE APOO APP APPBP2 AREG ARHGAP11A ARHGAP18 ARHGAP44 ARHGAP5 ARHGDIG ARHGEF26 ARHGEF28 ARHGEF33 ARHGEF7 ARID1A ARIH2 ARMCX5-GPRASP2 ASAH1 ASB1
ASB6 ASCC1 ASH1L ASIC3 ASTN2 ASXL2 ATAD2B ATF4 ATG13 ATL2 ATP11A ATP13A5 ATP1A1 ATP1B3 ATP5MC2 ATP6AP1 ATP6V0E2 ATR AXDND1 B4GALT4 B4GALT6 BAALC BABAM2 BAIAP2 BANK1
BASP1 BBX BCAR3 BCL2L11 BCL2L13 BCOR BDNF BICRA BIRC6 BLOC1S3 BLTP2 BMP1 BMP7 BOK BOLA3 BORCS8 BORCS8-MEF2B BPHL BRCA1 BRINP3 BRWD1 BTD BTF3 BTRC BZW1
CAB39 CACNA1G CACNA2D4 CACNB2 CADM2 CAGE1 CALCOCO1 CAMTA1 CAMTA2 CAP2 CAPN7 CARD19 CARNMT1 CASK CASTOR2 CASTOR3P CASZ1 CATIP CATSPER2 CATSPERT CBR3 CC2D2B CCAR1 CCDC106 CCDC107
CCDC120 CCDC134 CCDC146 CCDC154 CCDC167 CCDC7 CCDC74A CCDC74B CCL15 CCL23 CCL4 CCL4L1 CCL4L2 CCN4 CCNB3 CCND1 CCNDBP1 CCNJ CCNT2 CCT5 CD160 CD24 CD2BP2 CD36 CD38
CD59 CD79A CDC14B CDC14C CDC42BPA CDC42EP3 CDC50A CDC50B CDH4 CDK11A CDK11B CDK6 CDPF1 CDYL CEBPZ CEL CELF1 CENPM CEP170 CERKL CFAP100 CFAP206 CFAP44 CFAP47 CFL2
CFLAR CFTR CHFR CHODL CHRNA4 CHST13 CHUK CIAO3 CIB2 CIRBP CLCA4 CLDN11 CLIC5 CLMN CLSPN CLXN CLYBL CNN2 CNOT1 CNOT10 CNOT2 CNOT4 CNPY1 CNTF CNTN2
CNTROB COBLL1 COL1A1 COL25A1 COL26A1 COL4A3 COL9A3 COLEC11 COLQ COMMD10 COMT COPA COPG2 COPS7B COPS8 CORIN COXFA4L2 CPEB1 CPLX2 CPT2 CPVL CRADD CRAT CREBZF CRNN
CROCC CROT CTAGE1 CTAGE15 CTAGE4 CTAGE6 CTAGE8 CTAGE9 CTDP1 CTDSP2 CTIF CTNNA2 CTNNB1 CTPS2 CTSD CTSK CWF19L1 CXCL9 CYB561A3 CYB5D1 CYB5D2 CYP11A1 CYP1B1 CYP21A1P CYP21A2
CYP4V2 CYREN CYTH2 DACH2 DAW1 DBH DBNDD2 DCAF11 DCAF6 DCAF8 DCLK1 DCST1 DDX3X DDX4 DDX5 DENND1A DEXI DGAT2 DGKB DGKH DHDDS DHFR DHFR2 DHRS13 DHRS4
DHRS4L1 DHRS4L2 DHX35 DIRAS1 DISP1 DLC1 DLEU7 DLG1 DLG5 DLGAP4 DMAC2 DMD DNAH2 DNAH8 DNAJC27 DNAJC3 DNM3 DNPEP DOP1B DPP4 DRC4 DSCAM DSTN DTL DTWD2
DUSP6 DXO DYNLL1 EBF1 ECE2 ECHDC1 EDA EDEM2 EFCAB3 EGFLAM EGR2 EHBP1 EIF1AX EIF1AY EIF4A2 EIF4E2 ELAPOR2 ELAVL2 ELFN2 ELK4 ELL ELOA ELOVL2 ELP4 EMC10
EMILIN1 EMX2 ENOX1 ENTHD1 ENTPD1 ENTPD3 EOLA1 EOLA2 EPB41L4A EPDR1 EPHB1 EPHB2 EPSTI1 ERBB4 ERBIN ERC1 ERC2 ERG ERI3 ESAM ESD EXOC3L4 EXOSC7 EXPH5 EXT1
EYA4 EZH2 F10 F11R FAAP100 FABP6 FAM114A1 FAM149B1 FAM151B FAM169A FAM20A FAM25A FAM25C FAM25G FAM47E FAM47E-STBD1 FAM53B FANCD2 FANK1 FAR2 FAS FBLN1 FBLN2 FBXL13 FBXL22
FBXO31 FBXW2 FCHSD2 FDFT1 FDPS FEM1A FER FERD3L FETUB FEZ1 FGD4 FGD5 FGD6 FGF14 FHIP1A FIBCD1 FKBP1A FKBP1C FKBP8 FLOT2 FMNL1 FMR1 FNDC3A FOXD1 FOXK2
FOXM1 FOXO1 FRMD3 FRMD4A FSTL4 FSTL5 FUCA2 FUT1 FXYD2 FYRD1 FZD3 FZD4 G0S2 G6PC3 GABRA3 GALNS GALNT1 GALNT10 GALNT15 GALNT9 GALNTL6 GARRE1 GAS6 GBP5 GCFC2
GCLC GCN1 GCNT2 GCSH GDF15 GFPT1 GHRL GIGYF1 GJD2 GLB1 GLB1L GLDC GLG1 GLI3 GLIS3 GLYCTK GNA12 GNA14 GNAS GOLGB1 GPATCH2 GPC5 GPC6 GPHRA GPHRB
GPKOW GPR107 GPR132 GPRASP2 GPRIN2 GRID1 GRIN1 GRIP1 GRK3 GRM8 GSTM3 GTF2A1L GTF2I GTPBP1 GTSE1 H2AZ2 H2BC18 HACD2 HACL1 HAND2 HAPLN4 HAPSTR1 HARBI1 HDAC7 HDAC9
HDGFL1 HDHD2 HDHD5 HEXD HEXIM1 HEXIM2 HHATL HHIP HIC1 HIF1A HIPK1 HIRA HJV HLCS HM13 HMG20A HMG20B HNRNPDL HNRNPLL HNRNPU HOXA1 HOXA11 HOXA5 HOXA7 HOXB13
HOXB3 HOXB5 HOXB6 HOXC10 HOXC4 HOXC6 HOXC9 HOXD10 HOXD13 HOXD4 HOXD8 HOXD9 HRG HRH1 HS3ST4 HSD11B1 HSD17B14 HSDL1 HSP90B1 HSP90B2P HSPA5 HTR2A HYCC2 ICA1 IDH1
IFITM2 IFITM3 IFNG IGF2BP3 IGLL1 IGLL5 IGSF1 IGSF11 IL10RA IL17RB IL1R2 IL1RAP IL21R IL6R INO80D INPP4B INSL3 INTS6 IP6K2 IPPK IQCH IQCN IQGAP2 IQSEC2 IQSEC3
IRF2BPL ISM1 ISYNA1 ITCH ITGA10 ITIH3 ITPR1 JAK1 JAK2 JAKMIP2 JAKMIP3 JDP2 JMJD1C JMY JUND KANK1 KAZN KBTBD4 KCNAB1 KCNG1 KCNIP2 KCNJ10 KCNJ14 KCNJ16 KCNMA1
KCNN2 KCNQ1 KCNS3 KDELR2 KDM4A KDR KHK KIAA0825 KIAA0930 KIAA1671 KIAA1755 KIF13B KIF20B KIF21B KIF9 KLC3 KLHDC9 KLHL23 KLHL6 KMT2A KMT2C KTI12 KTN1 KXD1 L3MBTL1
LAIR1 LAIR2 LAMTOR3 LBX2 LCMT1 LCN6 LDB2 LDLRAD4 LEF1 LEPR LHFPL3 LHX4 LHX8 LIG3 LIN7C LITAF LIX1L LMAN2L LMLN LMTK1 LMX1A LNPEP LOXL1 LPP LPXN
LRBA LRP8 LRRC25 LRRC52 LRRC8A LRRC8B LRRC8C LRRN2 LRTM3 LSM4 LSS LTV1 LYG1 LYPD6B LZTS2 MACC1 MAFG MAGEA10 MAGEA11 MAGEA3 MAGEA4 MAGEA6 MAGEA8 MAGEA9 MAGEA9B
MAGI1 MAGI2 MAGI3 MAGIX MAL MAN2C1 MAP3K1 MAP3K14 MAP6 MAPKAP1 MAPRE3 MAST2 MATN1 MATN3 MAZ MBOAT1 MCC MCF2L MCPH1 MCTP1 MDM2 MDM4 MECOM MED27 MEF2B
MEI1 MELTF MET METAP1 MGA MIA2 MICAL2 MICU2 MID1IP1 MIDEAS MIEN1 MIGA1 MINDY4 MINK1 MLH1 MLLT10 MLLT3 MMP23B MMP25 MMS22L MOB2 MOBP MOGAT1 MORF4L2 MOV10
MPC2 MPDU1 MPHOSPH8 MRC2 MRPL19 MRPL48 MRPS30 MRPS9 MRRF MRTFA MSC MSH3 MTHFD1 MTHFD2 MTMR7 MTURN MYCBP MYCBP2 MYCL MYCLP1 MYL9 MYLK MYO1E MYOT MYSM1
N4BP2L2 NAALADL2 NAT8 NAT8B NAV1 NAV2 NCBP1 NCBP2 NCBP2L NCK2 NCR1 NDEL1 NDST3 NEBL NECAP1 NEDD4L NEGR1 NEK11 NEK7 NES NFASC NFAT5 NGF NGLY1 NGRN
NHERF4 NIPA2 NKX2-1 NLRP9 NME7 NMRK1 NNT NODAL NOL10 NOP14 NOVA1 NOX4 NR1D1 NR2C2 NR2F1 NR2F2 NR3C1 NR4A1 NR4A3 NR6A1 NRCAM NRDC NREP NRG3 NRIP1
NRP1 NT5C NT5DC1 NT5DC2 NTN4 NUDT15 NUDT16 NUDT17 NUMA1 NUP58 NUP98 NUTM2A NUTM2B NUTM2D NUTM2E NUTM2F NUTM2G NVL NXF2 NXF2B OAZ1 OCLN OGFOD3 OIP5 OLA1
OPCML OPHN1 OPN1LW OPN1MW OPN1MW2 OPN1MW3 ORAI2 OSTF1 OTP PAK1IP1 PAM PAN3 PANK2 PAPPA PARD3 PARD3B PARD6G PARL PARM1 PARVG PATJ PAX2 PBX3 PCBD2 PCCA
PCDH11X PCDH11Y PCDH17 PCDH7 PCDH9 PCDHB14 PCDHB2 PCGF1 PCMT1 PCMTD1 PCOLCE PCSK7 PCYT1B PDE11A PDE1C PDE4C PDE4D PDE6B PDGFC PDHB PDIA2 PDIK1L PDK2 PDLIM2 PDP2
PDPK1 PDPK2P PDS5A PDZD7 PDZK1 PDZK1P1 PEA15 PEAK1 PEBP4 PEDS1 PEDS1-UBE2V1 PEX11B PEX26 PFN2 PGAM1 PGAM4 PGAP2 PGC PGM5 PGPEP1 PGR PHB2 PHC1 PHC2 PHC3
PHF1 PHKA1 PHYHIPL PIAS3 PIEZO1 PITPNM2 PKD1L3 PKD2L2 PKHD1 PLAGL1 PLCE1 PLD5 PLEC PLEK PLEKHA4 PLOD2 PLP1 PLP2 PLPP3 PLS3 PLXNA4 PLXNB3 PODN POLA1 POLR1B
POLR3C POLR3GL POMT1 POP4 POU5F1 POU5F1B PPARA PPARD PPP1R13B PPP1R15B PPP1R16A PPP1R3C PPP1R3F PPP1R9A PPP2R2B PPP2R2D PPP2R5A PPP2R5E PPP3CB PPP3CC PPP5C PPP6R2 PPT2 PRAF2 PRAP1
PRDM2 PREX1 PRKAB2 PRKAR2B PRKCE PRKCH PRKCQ PRKRA PRKX PRKY PRPF31 PRPF39 PRR14 PRR29 PRRC2B PRRC2C PRRT2 PRSS1 PRSS2 PRSS3 PRSS3P2 PRSS56 PSD4 PSMD13 PSMD6
PTDSS2 PTGER3 PTGES2 PTK7 PTN PTP4A2 PTPN21 PTPRG PTPRM PTPRN2 PTPRR PTPRT PUDP PUF60 PUM2 PVRIG QSOX1 QTMAN RAB11FIP2 RAB17 RAB3B RAB3GAP2 RAB5A RABGAP1L RABL2A
RABL2B RABL3 RAD51 RAD51B RAE1 RAI2 RALGAPA1 RALGPS2 RANBP2 RAP1GDS1 RAP2B RAPGEF3 RARA RARRES1 RARS2 RASA2 RASA4 RASA4B RASSF8 RB1 RB1CC1 RBBP4 RBKS RBM14 RBM14-RBM4
RBM15B RBM25 RBM33 RBM34 RBM39 RBM5 RCBTB2 RCC1 RCL1 RDX RERE REV3L RFX3 RFX5 RFXANK RGL2 RGS5 RHBDL2 RHCE RHD RHPN1 RIMBP2 RIMKLB RIPK2 RIPPLY2
RNF115 RNF144A RNF185 RNF186 RNF207 RNFT1 RNLS RO60 ROBO2 ROGDI ROS1 RPA1 RPH3AL RPL14 RPL21 RPP25 RPS7 RRAGC RREB1 RRN3 RRN3P2 RSBN1L RSRC1 RTN4IP1 RUNDC3A
RUNX1T1 RYK SAP30L SAPCD1 SARM1 SART1 SAT2 SATB2 SBF1 SBF2 SCAI SCAMP5 SCARB2 SCARF1 SCCPDH SCIN SDAD1 SDCBP2 SDK2 SEC13 SEC14L1 SEC24D SEC61B SEC62 SEL1L3
SELL SEMA3F SEMA5A SEMA6A SEMA6D SERF1A SERF1B SERHL SERHL2 SERINC5 SERPINB9 SESN1 SET SETD2 SETMAR SETSIP SEZ6L SF1 SFI1 SFPQ SFXN5 SH3BP5 SH3GLB1 SH3GLB2 SH3TC2
SH3YL1 SHANK2 SHBG SHFL SHH SHMT2 SHROOM1 SHROOM3 SIAE SIDT2 SIN3A SIRPB1 SIRPG SIX3 SLA SLC13A2 SLC15A1 SLC16A1 SLC1A7 SLC22A15 SLC22A3 SLC22A5 SLC24A2 SLC25A13 SLC25A21
SLC25A25 SLC26A9 SLC29A2 SLC32A1 SLC38A10 SLC41A1 SLC44A3 SLC48A1 SLC4A3 SLC4A9 SLC5A10 SLC7A11 SLC7A13 SLCO4A1 SLIT3 SMARCA5 SMCO4 SMG5 SMG7 SMIM14 SMN1 SMN2 SMPD1 SNAP25 SNAP47
SNCA SNRPB2 SNRPC SNX14 SNX20 SNX5 SOCS2 SOD1 SOD2 SOHLH1 SOX15 SOX17 SOX8 SP100 SP3 SPATA17 SPATA32 SPATA6 SPECC1L SPIN1 SPNS3 SPTLC1 SREBF2 SRRT SRSF1
SRSF11 SRSF12 SSBP1 SSBP4 SSX1 SSX2 SSX2B SSX3 SSX4 SSX4B SSX5 SSX6P SSX7 SSX8P SSX9P ST18 ST3GAL3 ST6GALNAC2 ST7 ST8SIA4 STAG1 STAG2 STAG3 STARD4 STARD7
STAU2 STIM2 STK16 STON1 STON1-GTF2A1L STON2 STPG3 STX17 SUCLA2 SUSD3 SV2C SVIL SYN2 SYNC SYNPO2 SYS1 SYT15 SYT15B SYT2 SYTL4 SZT2 TAF15 TAF9B TAGLN TAL1
TANC1 TANGO2 TAX1BP1 TBC1D8 TBC1D9 TBL1XR1 TBR1 TCERG1L TCF12 TCF21 TCF7 TECPR2 TEF TENM4 TEPSIN TEX261 TEX264 TFAP2A TFDP1 TFDP2 TFDP3 TFE3 TG TGIF2 THBS3
THRA THSD7A TIAM1 TICAM2 TIMMDC1 TLN2 TLR4 TLR6 TLX3 TMED7 TMED7-TICAM2 TMEM131 TMEM140 TMEM150A TMEM161B TMEM18 TMEM182 TMEM245 TMEM248 TMEM254 TMEM39B TMEM47 TMEM51 TMEM59 TMEM67
TMEM70 TMPRSS3 TMPRSS4 TNFRSF13C TNFSF10 TNIK TNS2 TNXA TNXB TOGARAM1 TOMM20L TONSL TOP1 TOR1AIP2 TP53TG5 TP73 TPM3 TPM4 TPST2 TRAF3IP2 TRAF3IP3 TRAP1 TRAPPC1 TRAPPC13 TRDN
TRHDE TRIM23 TRIM3 TRIM34 TRIM36 TRIM39 TRIM54 TRIM6 TRIP11 TRPA1 TRPC5 TRPV2 TSC1 TSC22D2 TSHZ2 TSNAX TSPAN9 TSSK1A TSSK1B TSSK4 TSTD1 TTC21B TTC9 TTN TUBA4A
TWF2 TXLNB TXNDC12 TXNIP UBAC2 UBE2L3 UBE2L5 UBE2Q1 UBFD1 UBR3 UBXN10 UBXN2B UBXN6 UCHL5 UGDH UGGT1 UGT1A10 UGT1A3 UGT1A4 UGT1A5 UGT1A6 UGT1A7 UGT1A8 UGT1A9 UNC13D
UNC45A UNC5C UNK UPB1 URB1 URGCP USH2A USP12 USP19 USP3 USP54 UTP15 VCF1 VDR VHL VPS13A VPS52 VTI1A VTI1B VWA5B2 VWA8 WAC WARS2 WASH2P WASH3P
WASH4P WASH6P WASHC1 WASL WBP2NL WDFY2 WDFY3 WDFY4 WDR11 WDR24 WDR35 WDR45 WDR81 WDR83 WDR90 WDTC1 WEE2 WFIKKN2 WFS1 WHR1 WLS WNK3 WT1 WWOX XIRP2
XKR4 XKR6 XPC XRRA1 YJU2 YME1L1 ZBTB10 ZBTB16 ZBTB17 ZBTB20 ZBTB46 ZCCHC10 ZCCHC7 ZDHHC3 ZDHHC4 ZEB2 ZFAND1 ZFHX2 ZFP91 ZFPM2 ZFR2 ZMPSTE24 ZMYM4 ZMYM6 ZNF266
ZNF280D ZNF282 ZNF286A ZNF286B ZNF287 ZNF335 ZNF385B ZNF473 ZNF503 ZNF518A ZNF518B ZNF521 ZNF561 ZNF562 ZNF608 ZNF667 ZNF710 ZNF775 ZNF804A ZNF821 ZNRF1 ZSCAN2 ZSWIM8 ZWINT ZZEF1
